retrograde axonal transport
Mus musculus, Gene Ontology annotations

The directed movement of organelles or molecules along microtubules from the cell periphery toward the cell body in nerve cell axons.

Identifier: GO:0008090
Synonyms: retrograde axon cargo transport
Parent terms: is a axonal transport
Child terms with annotated genes: retrograde axonal transport of mitochondrion (3); retrograde axonal protein transport (3); retrograde neuronal dense core vesicle transport (5)
Aspect: biological process
Evidence codes: IBA biological aspect of ancestor; IDA direct assay; IEA electronic annotation; IMP mutant phenotype; ISO sequence orthology; ISS sequence or structural similarity

Genes annotated directly (11):
- Bsn (bassoon): involved in, ISO
- Dync1h1 (dynein cytoplasmic 1 heavy chain 1): involved in, IBA
- Mgarp (mitochondria localized glutamic acid rich protein): involved in, IMP PMID:19528298
- Sod1 (superoxide dismutase 1, soluble): involved in, IMP PMID:20510358
- Ndel1 (nudE neurodevelopment protein 1 like 1): acts upstream of or within, IDA PMID:11163259
- Tmem108 (transmembrane protein 108): involved in, IDA PMID:17287360; IBA
- Pafah1b1 (platelet-activating factor acetylhydrolase, isoform 1b, subunit 1): acts upstream of or within, IDA PMID:11163259 | involved in, IBA
- Hap1 (huntingtin-associated protein 1): involved in, ISS; ISO
- Snapin (SNAP-associated protein): acts upstream of or within, IMP PMID:20920792
- Nefl (neurofilament, light polypeptide): involved in, IEA; ISO
- Dst (dystonin): acts upstream of or within, IMP (occurs in neuron) PMID:14581450 | involved in, IMP PMID:17287360

Further genes annotated to more specific terms (11):
Actr10, Agbl4, Agtpbp1, Cttn, Dlg2, Kif1a, Kif1b, Kif1c, Kif5a, Kif5b, Map1a
